# RP11-432J22.2

Organism: Homo sapiens
Source: miEAA, NPInter mature

microRNAs (9):
hsa-miR-423-5p, hsa-miR-665, hsa-miR-196b-3p, hsa-miR-106a-3p, hsa-miR-216a-3p, hsa-miR-129-5p, hsa-miR-551b-5p, hsa-miR-193b-3p, hsa-miR-551a
